Disease: autosomal dominant keratitis
Species: Rattus norvegicus
Database: Alliance of Genome Resources disease annotations
Description: A keratitis characterized by corneal opacification and vascularization and foveal hypoplasia that has material basis in heterozygous mutation in the PAX6 gene on chromosome 11p13.
Identifier: DOID:0111383
Synonyms: dominantly inherited keratitis; hereditary keratitis
Parent terms: is a autosomal dominant disease; is a keratitis
Child terms with annotated genes: autosomal dominant keratitis-ichthyosis-deafness syndrome (1)
Evidence codes: IEA electronic annotation

Associated genes (1):
- Pax6 (paired box 6): implicated via orthology, IEA based on PAX6 (Hsa)

Further genes annotated to more specific terms (1):
Gjb2
